Organism: Homo sapiens
Source: miEAA, NPInter precursor

microRNAs (3):
- hsa-mir-137
- hsa-mir-30c-1
- hsa-mir-448

microRNA set: NUPL2
